Organism: Homo sapiens
Source: Orphanet rare diseases and associated genes

Associated genes (1):
- HYAL2 (hyaluronidase 2): disease-causing germline mutation(s), (not yet assessed) PMID:28081210

Disease: Cleft lip and palate-craniofacial dysmorphism-congenital heart defect-hearing loss syndrome
A rare genetic multiple congenital anomalies/dysmorphic syndrome without intellectual disability characterized by unilateral or bilateral cleft lip and palate and craniofacial dysmorphism (including frontal bossing, hypertelorism, broad flat nasal bridge, cupped ears/thickened helices, and micrognathia). Additional manifestations are variable congenital cardiac anomalies, pectus excavatum, abnormalities of the hands and feet, ocular abnormalities (myopia, cataract, staphyloma), and conductive or sensorineural hearing loss.
Identifier: ORPHA:508476
Parent terms: is a Rare syndrome with cardiac malformations; is a Orofacial clefting syndrome; is a Multiple congenital anomalies/dysmorphic syndrome without intellectual disability; is a Rare syndromic genetic deafness; is a Genetic multiple congenital anomalies/dysmorphic syndrome without intellectual disability
